Compound: INDOXIMOD
Species: Homo sapiens
Database: Probes & Drugs

Targets (4):
- IDO1 (indoleamine 2,3-dioxygenase 1): inhibitor; biochemical pActivity 4.47; cellular pActivity 4.02
- MLST8 (MTOR associated protein MLST8): activator; drug target
- MTOR (mechanistic target of rapamycin kinase): activator; drug target
- RPTOR (regulatory associated protein of MTOR complex 1): activator; drug target
